Relations of Homo sapiens POLR2F in curated interaction databases, through Pathway Commons

POLR2F interacts with APP (BioGRID) [PMID 21832049]; ASB6 (BioGRID) [PMID 33961781]; BAG5 (IntAct/BioGRID) [PMID 26496610]; BDP1 (IntAct/BioGRID) [PMID 26496610, 35271311]; BRCA1 (HPRD) [PMID 10725406]; BRF1 (BioGRID) [PMID 35271311]; CCNH (IntAct) [PMID 33707221]; CDK7 (IntAct) [PMID 33707221]; CRCP (IntAct/BioGRID) [PMID 24981860, 26344197, 26496610, 33558764, 33558766, 33961781 and 1 more]; CSNK2A1 (BioGRID) [PMID 35271311]; CSNK2A2 (BioGRID) [PMID 35271311]; CTDP1 (IntAct/BioGRID) [PMID 26496610, 35271311]; CTR9 (BioGRID) [PMID 35271311]; DCAF4 (IntAct/BioGRID) [PMID 26496610, 33961781]; DNAAF10 (BioGRID) [PMID 24981860]; DNTTIP1 (IntAct/BioGRID) [PMID 26496610]; DYNC2LI1 (IntAct/BioGRID) [PMID 26496610]; ELOA (BioGRID) [PMID 16957778]; ERCC2 (IntAct/DIP) [PMID 27193682, 33707221]; ERCC3 (IntAct/DIP) [PMID 27193682, 33707221]; ESR1 (BioGRID) [PMID 16957778]; GPN1 (IntAct/BioGRID) [PMID 26496610, 33961781]; GPN3 (IntAct/BioGRID) [PMID 26186194, 26496610, 33961781, 35271311]; GSTM2 (BioGRID) [PMID 33961781]; GTF2A1 (IntAct/DIP) [PMID 27193682, 33707221].
POLR2F interacts with GTF2A2 (IntAct/DIP) [PMID 27193682, 33707221]; GTF2B (IntAct/DIP/BioGRID) [PMID 26496610, 27193682, 33707221, 35271311]; GTF2E1 (IntAct/DIP) [PMID 27193682, 33707221]; GTF2E2 (IntAct/DIP) [PMID 27193682, 33707221]; GTF2F1 (IntAct/DIP/BioGRID) [PMID 26496610, 27193682, 33707221, 35271311]; GTF2F2 (IntAct/DIP/BioGRID) [PMID 26496610, 27193682, 33707221]; GTF2H1 (IntAct) [PMID 33707221]; GTF2H2 (IntAct/DIP) [PMID 27193682, 33707221]; GTF2H3 (IntAct/DIP) [PMID 27193682, 33707221]; GTF2H4 (IntAct/DIP) [PMID 27193682, 33707221]; GTF2H5 (IntAct/DIP) [PMID 27193682, 33707221]; GTF3C1 (IntAct/BioGRID) [PMID 26496610]; H4C1 (BioGRID) [PMID 30804502]; H4C11 (BioGRID) [PMID 30804502]; H4C12 (BioGRID) [PMID 30804502]; H4C13 (BioGRID) [PMID 30804502]; H4C14 (BioGRID) [PMID 30804502]; H4C15 (BioGRID) [PMID 30804502]; H4C16 (BioGRID) [PMID 30804502]; H4C2 (BioGRID) [PMID 30804502]; H4C3 (BioGRID) [PMID 30804502]; H4C4 (BioGRID) [PMID 30804502]; H4C5 (BioGRID) [PMID 30804502]; H4C6 (BioGRID) [PMID 30804502]; H4C8 (BioGRID) [PMID 30804502].
POLR2F interacts with H4C9 (BioGRID) [PMID 30804502]; HTATSF1 (HPRD) [PMID 10393184]; IL15RA (IntAct/BioGRID) [PMID 26496610]; INIP (BioGRID) [PMID 35271311]; INTS1 (BioGRID) [PMID 35271311]; INTS10 (BioGRID) [PMID 35271311]; INTS11 (BioGRID) [PMID 35271311]; INTS12 (BioGRID) [PMID 35271311]; INTS14 (BioGRID) [PMID 35271311]; INTS15 (BioGRID) [PMID 35271311]; INTS2 (BioGRID) [PMID 35271311]; INTS3 (BioGRID) [PMID 35271311]; INTS4 (BioGRID) [PMID 35271311]; INTS6 (BioGRID) [PMID 35271311]; INTS6L (BioGRID) [PMID 35271311]; INTS7 (BioGRID) [PMID 35271311]; INTS8 (BioGRID) [PMID 35271311]; INTS9 (BioGRID) [PMID 35271311]; KDM3A (IntAct/BioGRID) [PMID 26496610]; KEAP1 (IntAct/BioGRID) [PMID 26496610]; KPNA2 (BioGRID) [PMID 35271311]; KPNB1 (BioGRID) [PMID 35271311]; LMO2 (IntAct/BioGRID) [PMID 28514442, 33961781]; LRIF1 (BioGRID) [PMID 33961781]; MAF1 (BioGRID) [PMID 35271311].
POLR2F interacts with MAP3K4 (IntAct/BioGRID) [PMID 26496610]; MAST3 (IntAct/BioGRID) [PMID 26496610]; MED1 (IntAct/BioGRID) [PMID 15989967, 24981860, 26496610]; MED10 (IntAct/BioGRID) [PMID 15175163, 24981860, 33707221]; MED11 (IntAct) [PMID 33707221]; MED14 (IntAct/BioGRID) [PMID 24981860, 33707221]; MED15 (IntAct/BioGRID) [PMID 26496610, 33707221]; MED16 (IntAct) [PMID 33707221]; MED17 (IntAct/BioGRID) [PMID 24981860, 33707221, 33961781]; MED18 (IntAct) [PMID 33707221]; MED19 (IntAct/BioGRID) [PMID 15175163, 21729782, 24981860, 33707221]; MED20 (IntAct/BioGRID) [PMID 24981860, 33707221]; MED21 (IntAct/BioGRID) [PMID 24981860, 33707221]; MED22 (IntAct) [PMID 33707221]; MED23 (IntAct) [PMID 33707221]; MED24 (IntAct) [PMID 33707221]; MED25 (IntAct/BioGRID) [PMID 26496610, 33707221]; MED26 (IntAct/BioGRID) [PMID 15175163, 21729782]; MED27 (IntAct/BioGRID) [PMID 24981860, 33707221, 33961781]; MED28 (IntAct) [PMID 33707221]; MED29 (IntAct/BioGRID) [PMID 15175163, 33707221]; MED30 (IntAct/BioGRID) [PMID 15989967, 33707221]; MED31 (IntAct) [PMID 33707221]; MED4 (IntAct/BioGRID) [PMID 24981860, 33707221]; MED6 (IntAct/BioGRID) [PMID 24981860, 33707221].
POLR2F interacts with MED7 (IntAct) [PMID 33707221]; MED8 (IntAct/BioGRID) [PMID 24981860, 33707221]; MED9 (IntAct/BioGRID) [PMID 15175163, 33707221]; MNAT1 (IntAct) [PMID 33707221]; MPLKIP (BioGRID) [PMID 33961781]; MYC (BioGRID) [PMID 35013218]; MYCN (BioGRID) [PMID 35013218]; MYZAP (BioGRID) [PMID 24981860, 26186194, 26496610, 28514442, 33961781]; NCL (HPRD) [PMID 10393184]; NELFA (BioGRID) [PMID 35271311]; NELFB (BioGRID) [PMID 35271311]; NELFCD (BioGRID) [PMID 35271311]; NELFE (BioGRID) [PMID 35271311]; PAF1 (IntAct/BioGRID) [PMID 20178742, 35271311]; PDRG1 (BioGRID) [PMID 24981860]; PFDN2 (BioGRID) [PMID 24981860]; PFDN6 (BioGRID) [PMID 24981860]; PIH1D1 (BioGRID) [PMID 24981860, 26186194]; PLEKHM2 (IntAct/BioGRID) [PMID 26496610]; POLR1A (IntAct/BioGRID) [PMID 24981860, 26344197, 26496610, 33961781, 35271311, 36271492]; POLR1B (IntAct/BioGRID) [PMID 24981860, 26496610, 33961781, 35271311]; POLR1C (IntAct/BioGRID) [PMID 24981860, 26344197, 26496610, 33558764, 33558766, 33961781 and 1 more]; POLR1D (IntAct/BioGRID) [PMID 24981860, 26496610, 33558764, 33558766, 33961781, 35271311]; POLR1E (IntAct/BioGRID) [PMID 24981860, 26496610, 33961781, 35271311]; POLR1F (BioGRID) [PMID 33961781].
POLR2F interacts with POLR1G (IntAct/BioGRID) [PMID 24981860, 26496610, 33961781, 35271311]; POLR1H (IntAct/BioGRID) [PMID 24981860, 26496610, 33961781]; POLR2A (IntAct/DIP/BioGRID/HPRD) [PMID 9201987, 10725406, 19240132, 24981860, 26344197, 26496610 and 4 more]; POLR2B (IntAct/DIP/BioGRID/HPRD) [PMID 10725406, 24981860, 26344197, 26496610, 27193682, 33707221 and 2 more]; POLR2C (BIND/IntAct/DIP/BioGRID/HPRD) [PMID 9201987, 10725406, 24981860, 26344197, 26496610, 27193682 and 3 more]; POLR2D (IntAct/DIP/BioGRID/HPRD) [PMID 10725406, 24981860, 27193682, 33707221, 33961781, 35271311]; POLR2E (BIND/IntAct/DIP/BioGRID/HPRD) [PMID 9201987, 10725406, 24981860, 26344197, 26496610, 27193682 and 5 more]; POLR2G (IntAct/DIP/BioGRID/HPRD) [PMID 9201987, 10725406, 24981860, 26186194, 26496610, 27193682 and 3 more]; POLR2H (IntAct/DIP/BioGRID/HPRD) [PMID 10725406, 24981860, 26344197, 26496610, 27193682, 33558764 and 4 more]; POLR2I (IntAct/DIP/BioGRID/HPRD) [PMID 10725406, 24981860, 26344197, 26496610, 27193682, 33707221 and 2 more]; POLR2J (IntAct/DIP/BioGRID/HPRD) [PMID 10725406, 24981860, 26496610, 27193682, 33707221, 33961781 and 1 more]; POLR2K (IntAct/DIP/BioGRID/HPRD) [PMID 9201987, 10725406, 24981860, 26344197, 27193682, 33558764 and 3 more]; POLR2L (IntAct/DIP/BioGRID/HPRD) [PMID 10725406, 24981860, 27193682, 33558764, 33558766, 33707221 and 2 more]; POLR2M (IntAct/BioGRID) [PMID 24981860, 26186194, 28514442, 33961781]; POLR3A (IntAct/BioGRID) [PMID 24981860, 26496610, 33558764, 33558766, 33961781, 35271311]; POLR3B (IntAct/BioGRID) [PMID 24981860, 26496610, 33558764, 33558766, 33674783, 33961781 and 1 more]; POLR3C (IntAct/BioGRID) [PMID 26496610, 33558764, 33558766, 33961781, 35271311]; POLR3D (IntAct/BioGRID) [PMID 12391170, 24981860, 26496610, 33558764, 33558766, 33961781 and 1 more]; POLR3E (IntAct/BioGRID) [PMID 24981860, 26496610, 33558764, 33558766, 33961781, 35271311]; POLR3F (IntAct/BioGRID) [PMID 26344197, 26496610, 33558764, 33558766, 33961781, 35271311]; POLR3G (IntAct/BioGRID) [PMID 26496610, 33558764, 33558766, 33961781, 35271311]; POLR3GL (IntAct/BioGRID) [PMID 26496610, 33961781, 35271311]; POLR3H (IntAct/BioGRID) [PMID 24981860, 26496610, 33558764, 33558766, 33961781, 35271311]; POLR3K (IntAct/BioGRID) [PMID 24981860, 26344197, 26496610, 33558764, 33558766, 33961781 and 1 more]; PPP2R1B (BioGRID) [PMID 35271311].
POLR2F interacts with PSMB9 (BioGRID) [PMID 16957778]; PSME1 (BioGRID) [PMID 33961781]; RECQL5 (IntAct/BioGRID) [PMID 26496610, 33961781]; RPAP2 (IntAct/BioGRID) [PMID 24981860, 26496610, 33961781, 35271311]; RPAP3 (BioGRID) [PMID 24981860, 33961781]; RPRD1A (BioGRID) [PMID 24981860, 33961781]; RPRD1B (BioGRID) [PMID 24981860, 26186194, 33961781, 35271311]; RPRD2 (BioGRID) [PMID 24981860]; RRN3 (BioGRID) [PMID 33961781]; RYBP (IntAct/BioGRID) [PMID 34316702]; SCAF4 (BioGRID) [PMID 24981860]; SDC2 (IntAct/BioGRID) [PMID 26496610]; SETX (IntAct/BioGRID) [PMID 26496610]; SRC (BioGRID) [PMID 16957778]; STAU1 (BioGRID) [PMID 36232890]; SUPT4H1 (BioGRID) [PMID 26344197]; SUPT5H (IntAct/BioGRID/HPRD) [PMID 10393184, 26344197, 26496610, 35271311]; SUPT6H (BioGRID) [PMID 24981860, 33961781, 35271311]; TBP (IntAct/DIP) [PMID 27193682, 33707221]; TCEA1 (IntAct/DIP) [PMID 20178742, 27193682]; TNIP2 (BioGRID) [PMID 27609421]; TRIOBP (IntAct/BioGRID) [PMID 26496610]; TRMT1L (BioGRID) [PMID 35271311]; UBB (BioGRID) [PMID 33961781]; URI1 (BioGRID) [PMID 24981860].
POLR2F interacts with UVRAG (BioGRID) [PMID 35271311]; UXT (BioGRID) [PMID 24981860]; WWP2 (BioGRID) [PMID 31048545]; ZNF100 (BioGRID) [PMID 33961781]; ZNF430 (BioGRID) [PMID 33961781]; ZNF431 (BioGRID) [PMID 33961781].
POLR2F is affected by magnesium(2+) (IntAct) [PMID 9852112, 14681455, 16769904, 30190596, 33558764, 35133940]; zinc(2+) (IntAct) [PMID 9852112, 14681455, 16769904, 23150253, 30190596, 33558764 and 2 more].
POLR2F is in a complex with BRCA1 (CORUM) [PMID 9159119, 10725406]; CRCP (IntAct) [PMID 14681455, 33558764, 35133940]; CTDP1 (CORUM) [PMID 15282305]; ERCC2 (CORUM) [PMID 9159119, 9305922]; ERCC3 (CORUM) [PMID 9159119, 9305922]; GTF2B (CORUM) [PMID 9159119, 9305922, 15282305]; GTF2E1 (CORUM) [PMID 9159119, 9305922]; GTF2E2 (CORUM) [PMID 9159119, 9305922]; GTF2F1 (CORUM) [PMID 9159119, 9305922, 15282305]; GTF2F2 (CORUM) [PMID 9159119, 9305922, 15282305]; GTF2H1 (CORUM) [PMID 9159119, 9305922]; GTF2H2 (CORUM) [PMID 9159119, 9305922]; GTF2H3 (CORUM) [PMID 9159119, 9305922]; GTF2H4 (CORUM) [PMID 9159119, 9305922]; MED21 (CORUM) [PMID 9159119]; POLR1A (IntAct) [PMID 14681455, 23150253, 34887565]; POLR1B (IntAct) [PMID 14681455, 23150253, 34887565]; POLR1C (IntAct) [PMID 14681455, 23150253, 33558764, 34887565, 35133940]; POLR1D (IntAct) [PMID 14681455, 23150253, 33558764, 34887565, 35133940]; POLR1E (IntAct) [PMID 14681455, 23150253, 34887565]; POLR1F (IntAct) [PMID 14681455, 23150253, 34887565]; POLR1G (IntAct) [PMID 14681455, 23150253, 34887565]; POLR1H (IntAct) [PMID 14681455, 23150253, 34887565]; POLR2A (IntAct/CORUM) [PMID 9159119, 9305922, 9852112, 10725406, 14681455, 15282305 and 2 more]; POLR2B (IntAct/CORUM) [PMID 9159119, 9305922, 9852112, 10725406, 14681455, 15282305 and 2 more].
POLR2F is in a complex with POLR2C (IntAct/CORUM) [PMID 9159119, 9305922, 9852112, 10725406, 14681455, 15282305 and 2 more]; POLR2D (IntAct/CORUM) [PMID 9159119, 9305922, 9852112, 10725406, 14681455, 15282305 and 2 more]; POLR2E (IntAct/CORUM) [PMID 9159119, 9305922, 9852112, 10725406, 14681455, 15282305 and 6 more]; POLR2G (IntAct/CORUM) [PMID 9159119, 9305922, 9852112, 10725406, 14681455, 15282305 and 2 more]; POLR2H (IntAct/CORUM) [PMID 9159119, 9305922, 9852112, 10725406, 14681455, 15282305 and 6 more]; POLR2I (IntAct/CORUM) [PMID 9159119, 9305922, 9852112, 10725406, 14681455, 15282305 and 2 more]; POLR2J (IntAct/CORUM) [PMID 9159119, 9305922, 9852112, 10725406, 14681455, 15282305 and 2 more]; POLR2K (IntAct/CORUM) [PMID 9159119, 9305922, 9852112, 10725406, 14681455, 15282305 and 6 more]; POLR2L (IntAct/CORUM) [PMID 9159119, 9305922, 9852112, 10725406, 14681455, 15282305 and 6 more]; POLR2M (IntAct) [PMID 14681455, 16769904, 30190596]; POLR3A (IntAct) [PMID 14681455, 33558764, 35133940]; POLR3B (IntAct) [PMID 14681455, 33558764, 35133940]; POLR3C (IntAct) [PMID 14681455, 33558764, 35133940]; POLR3D (IntAct) [PMID 14681455, 33558764, 35133940]; POLR3E (IntAct) [PMID 14681455, 33558764, 35133940]; POLR3F (IntAct) [PMID 14681455, 33558764, 35133940]; POLR3G (IntAct) [PMID 14681455, 33558764, 35133940]; POLR3GL (IntAct) [PMID 14681455, 33558764, 35133940]; POLR3H (IntAct) [PMID 14681455, 33558764, 35133940]; POLR3K (IntAct) [PMID 14681455, 33558764, 35133940]; RPAP1 (CORUM) [PMID 15282305]; TBP (CORUM) [PMID 9159119, 9305922].